Gene list: GOMF_RNA_NUCLEASE_ACTIVITY
Species: Mus musculus
Database: MSigDB 2026.2.Mm, GO molecular function
Description: RNA nuclease activity
Exact source: GO:0004540

Members (128):
Ear14, N4bp1, Rcl1, Ern2, Pan3, Rnaseh2a, Rnase1, Rnase4, Khnyn, Apex1, Pld4, Rida, Usb1, Dicer1, Eri3, Rpp40, Slfn4, Zc3h12c, Nudt12, Pop5, Dis3, Dcp2, Endov, Toe1, Elac1,
Cnot8, Dbr1, Ang2, Isg20, Tsen34, Exd2, Exosc10, Rnasel, Cnot6, Ang4, Ppp1r8, Ang, Mrpl44, Eri2, Pnldc1, Pld3, Samhd1, Rnaset2a, Cnot6l, Parn, Fen1, Endog, Rnasek, Zc3h12a, Ear2,
Las1l, Ints11, Polrmt, Exog, Rpp21, Elac2, Nudt16, Xrn2, Rprl3, Marf1, Eri1, Supv3l1, Pde12, Smg6, Ern1, Ago4, Slfn14, Myg1, Slfn2, Rpp38, Helz2, Rpp25, Ear10, Swt1, Ang6,
Cnot2, Mblac1, Nynrin, Slfn1, Nob1, Pld6, Zc3h12b, Dis3l, Rnase2a, Rpp30, Cnot7, Dis3l2, Ear1, Pop4, Lactb2, Snd1, Pan2, Noct, Ankzf1, Pop7, Piwil1, Piwil2, Fastkd5, Pop1, Rpph1,
Nudt16l2, Ang5, Rnase2b, Prorp, Rnaset2b, Zc3h12d, Rpp14, Pnpt1, Rnase6, Ago2, Xrn1, Ybey, Slfn3, Isg20l2, Tsen2, Cnot1, Slfn9, Slfn8, Drosha, Rnaseh1, Ear6, Endou, Ago3, Tsnax, Rexo2,
Rmrp, Rprl2, Cpsf3
